Organism: Homo sapiens
Source: Enrichr library lncHUB lncRNA Co-Expression
Set type: genes whose expression correlates most with the named gene across public RNA-seq samples
Resource: https://amp.pharm.mssm.edu/lnchub/

Genes (100):
- NDUFA13 (NADH:ubiquinone oxidoreductase subunit A13)
- ZNF524 (zinc finger protein 524)
- PEX16 (peroxisomal biogenesis factor 16)
- PFDN6 (prefoldin subunit 6)
- MZT2B (mitotic spindle organizing protein 2B)
- AURKAIP1 (aurora kinase A interacting protein 1)
- LAMTOR2 (late endosomal/lysosomal adaptor, MAPK and MTOR activator 2)
- CSNK2B (casein kinase 2 beta)
- PET100 (PET100 cytochrome c oxidase chaperone)
- CHMP6 (charged multivesicular body protein 6)
- CCS (copper chaperone for superoxide dismutase)
- C6orf47 (chromosome 6 open reading frame 47)
- SNRNP35 (small nuclear ribonucleoprotein U11/U12 subunit 35)
- DNLZ (DNL-type zinc finger)
- TEN1 (TEN1 subunit of CST complex)
- TFPT (TCF3 fusion partner)
- MRPL55 (mitochondrial ribosomal protein L55)
- NDUFAF8 (NADH:ubiquinone oxidoreductase complex assembly factor 8)
- CDPF1 (cysteine rich DPF motif domain containing 1)
- NELFE (negative elongation factor complex member E)
- ZNF593 (zinc finger protein 593)
- UBXN1 (UBX domain protein 1)
- FKBPL (FKBP prolyl isomerase like)
- NFKBIL1 (NFKB inhibitor like 1)
- FAM174C (family with sequence similarity 174 member C)
- HRAS (HRas proto-oncogene, GTPase)
- ATP5F1D (ATP synthase F1 subunit delta)
- NOSIP (nitric oxide synthase interacting protein)
- RPS19BP1 (ribosomal protein S19 binding protein 1)
- BCL7C (BAF chromatin remodeling complex subunit BCL7C)
- EDF1 (endothelial differentiation related factor 1)
- ZFAND2B (zinc finger AN1-type containing 2B)
- NDUFB10 (NADH:ubiquinone oxidoreductase subunit B10)
- SSNA1 (SS nuclear autoantigen 1)
- ENDOG (endonuclease G)
- CEMP1 (cementum protein 1)
- MPND (MPN domain containing)
- PAXX (PAXX non-homologous end joining factor)
- JOSD2 (Josephin domain containing 2)
- MICOS13 (mitochondrial contact site and cristae organizing system subunit 13)
- RPP21 (ribonuclease P subunit p21)
- ELOB (elongin B)
- LENG1 (leukocyte receptor cluster member 1)
- MRPL53 (mitochondrial ribosomal protein L53)
- SIRT6 (sirtuin 6)
- CCDC12 (coiled-coil domain containing 12)
- TSR3 (TSR3 ribosome maturation factor)
- YJU2 (YJU2 splicing factor homolog)
- HEXIM2 (HEXIM P-TEFb complex subunit 2)
- PMFBP1 (polyamine modulated factor 1 binding protein 1)
- DOHH (deoxyhypusine hydroxylase)
- MBLAC1 (metallo-beta-lactamase domain containing 1)
- FKBP2 (FKBP prolyl isomerase 2)
- MZT2A (mitotic spindle organizing protein 2A)
- ETV2 (ETS variant transcription factor 2)
- MRPL52 (mitochondrial ribosomal protein L52)
- ROMO1 (reactive oxygen species modulator 1)
- NR2C2AP (nuclear receptor 2C2 associated protein)
- FSCN3 (fascin actin-bundling protein 3)
- PTGES3L-AARSD1 (PTGES3L-AARSD1 readthrough)
- GPATCH3 (G-patch domain containing 3)
- RNF25 (ring finger protein 25)
- NT5C (5', 3'-nucleotidase, cytosolic)
- MRPL23 (mitochondrial ribosomal protein L23)
- BORCS6 (BLOC-1 related complex subunit 6)
- UQCC3 (ubiquinol-cytochrome c reductase complex assembly factor 3)
- FDX2 (ferredoxin 2)
- CCDC61 (coiled-coil domain containing 61)
- PEX39 (peroxisomal biogenesis factor 39)
- ZNHIT2 (zinc finger HIT-type containing 2)
- MRPL54 (mitochondrial ribosomal protein L54)
- AARSD1 (alanyl-tRNA synthetase domain containing 1)
- ZNF205 (zinc finger protein 205)
- MRPL27 (mitochondrial ribosomal protein L27)
- PUSL1 (pseudouridine synthase like 1)
- LBHD1 (LBH domain containing 1)
- ATP5ME (ATP synthase membrane subunit e)
- RAD9A (RAD9 checkpoint clamp component A)
- TSSC4 (tumor suppressing subtransferable candidate 4)
- TRIM39-RPP21 (TRIM39-RPP21 readthrough)
- SGF29 (SAGA complex associated factor 29)
- OXLD1 (oxidoreductase like domain containing 1)
- C11orf98 (chromosome 11 open reading frame 98)
- MOB2 (MOB kinase activator 2)
- RSPH9 (radial spoke head component 9)
- SLC61A1 (solute carrier family 61 member 1)
- GADD45GIP1 (GADD45G interacting protein 1)
- CUTA (cutA divalent cation tolerance homolog)
- ARL6IP4 (ARF like GTPase 6 interacting protein 4)
- MRPL28 (mitochondrial ribosomal protein L28)
- COMMD4 (COMM domain containing 4)
- MYL5 (myosin light chain 5)
- SURF2 (surfeit 2)
- CHMP2A (charged multivesicular body protein 2A)
- LSMEM2 (leucine rich single-pass membrane protein 2)
- BRMS1 (BRMS1 transcriptional repressor and anoikis regulator)
- FAM50A (family with sequence similarity 50 member A)
- SAC3D1 (SAC3 domain containing 1)
- GPANK1 (G-patch domain and ankyrin repeats 1)
- TIMM13 (translocase of inner mitochondrial membrane 13)

Gene set: C6orf47-AS1
